Organism: Rattus norvegicus
Source: Reactome, Enrichment Map gene sets
Note: members projected from human orthologs

Genes (7):
Aloxe3, Gpx2, Alox15, Alox12, Gpx1, Alox12b, Gpx4

Pathway: Synthesis of 12-eicosatetraenoic acid derivatives
Identifier: 10186151
